Kinase: PRKACA (protein kinase cAMP-activated catalytic subunit alpha)
Species: Homo sapiens
Database: PTMsigDB
Category: kinase substrate sites from in vitro kinase-to-phosphosite screens

Substrates and sites (173):
- ACLY: S656
- ACSS2: S28
- ALDOC: S45
- ANXA4: S125
- ARFGAP1: S363
- ARFGAP3: S323
- ARFIP2: S222
- ARHGEF10 (Rho guanine nucleotide exchange factor 10): S1169
- ARID1A: S1182
- ARK2N: S66
- ATF2: S62
- ATG2B: S497
- ATP5F1A: S76
- BUB1B: S509
- C1orf226: S258
- CAMSAP2: S1286
- CAPN1: S474
- CARMIL1: S968
- CAST: S449; S494
- CDC42EP1: S343
- CDC42EP4: S239
- CDK12: S1053
- CEP170: S881
- CEP43: S208
- CHERP: S904
- CHLSN: S97
- CHORDC1: S200
- CKB: S128
- CNOT12: S872; S1158; S920
- CNOT2: S242
- COA6: S39
- COLGALT1: S607
- CTNNA1: S655
- CTNND1: S861
- CTTN: S282
- DDX17: S593
- DIDO1: S1456; S1327
- DIP2B (DIP2 acetate--CoA ligase B (putative)): S203
- DLGAP4: S438
- DNAJC8: S81
- DYNC1H1: S2384
- EIF2A: S501
- EIF3H (eukaryotic translation initiation factor 3 subunit H): S290
- EIF4B: S406
- EIF4ENIF1: S190
- EIF5: S10
- EIF6: S6
- ELMO2: S415
- ERBIN: S1158
- ETFA: S123
- FASN: S1997
- FKBP15: S1152
- FNBP1: S431
- GMDS: S27
- GOLGA3 (golgin A3): S465
- GPI: S107
- GPS1: S470
- GYS1: S646
- H1-10: S2
- H1-2 (H1.2 linker histone, cluster member): S2
- HDGF: S83; S107
- HEXIM1: S268
- HNRNPF: S265
- HNRNPL: S544
- HNRNPU: S59; S780
- HSP90AB1: S615; S164; S452
- HSPA9: S148
- HSPB1: S83
- HUWE1: S1368
- IMPDH2: S496
- INPPL1: S1176
- IQGAP2: S16
- IRF2BP2 (interferon regulatory factor 2 binding protein 2): S455; S457
- JPT1: S42
- KANK2: S356
- KDM5C: S250
- KHDRBS1: S18
- KHSRP (KH-type splicing regulatory protein): S193
- KIF5B (kinesin family member 5B): S950
- KLC2 (kinesin light chain 2): S351
- KPNA2: S55
- KRT18: S305
- KSR1: S269
- LASP1 (LIM and SH3 protein 1): S61
- LIMCH1: S31; S762
- LIMD1: S233
- LNPEP: S32
- LRPAP1: S137
- LSR: S337
- MACF1: S2362
- MAP3K20: S567
- MARK3: S42
- MASTL: S552
- MCM2: S229
- MCM5 (minichromosome maintenance complex component 5): S605
- MCMBP: S193
- METTL13: S181
- MKI67: S648
- MTHFD1: S490
- MYBBP1A: S1186
- MYO1E: S1002; S1009
- NCK1: S85
- NDRG1: S249
- NDRG3: S246
- NEK9: S332
- NELFE: S131
- NHSL3: S161
- NSF: S207
- NSFL1C (NSFL1 cofactor): S192
- NUMA1: S1991
- OFD1: S859
- OSTF1: S202
- PALLD: S479
- PAWR: S162
- PCNT: S1696
- PDCD4: S76
- PFDN2: S148
- PFKP: S386
- PHKB: S693; S694
- PHLDB2: S384; S387
- PIKFYVE (phosphoinositide kinase, FYVE-type zinc finger containing): S307
- PLA2G4A (phospholipase A2 group IVA): S724
- PLCG1: S1233
- PPFIA1: S239; S242
- PPFIBP1: S641
- PPIA: S51
- PRDX2: S112
- PRKAR2A: S58
- PRKD2: S197; S198
- PRRC2A (proline rich coiled-coil 2A): S456
- PSMD4: S358
- PYGL: S396
- RAB3GAP1: S340
- RBM28: S503
- RBM7: S136
- RELCH: S180
- RMI1: S456
- RPAP3: S480
- RPL5: S230
- RPS2: S190
- RPS27A: S57
- RPS28: S23
- RPS4X (ribosomal protein S4 X-linked): S204
- RRP12: S949
- SEC13: S184
- SEC22B: S137
- SEPHS1: S6
- SERBP1: S202
- SGPP1 (sphingosine-1-phosphate phosphatase 1): S112
- SLK: S340; S341
- SPEN: S1268
- SQSTM1: S24
- SRRM2: S1099
- SRSF10: S133
- SRSF3: S5
- SRSF6: S297
- STMN1: S16
- TBC1D4: S485; S588
- TMX1: S270
- TNS1 (tensin 1): S621
- TOMM34: S160
- TOPBP1 (DNA topoisomerase II binding protein 1): S998
- TRIP12: S784
- UBXN7: S280
- UIMC1: S124
- USP8: S718
- UTP14A: S385
- VGLL4: S28
- WARS1: S351
- WDHD1: S251
- XRCC6: S477
- ZFC3H1: S42
- ZYX: S348
